GO term: ruffle membrane
Species: Canis lupus familiaris
Database: Gene Ontology annotations
Description: The portion of the plasma membrane surrounding a ruffle.
Identifier: GO:0032587
Parent terms: is a cell projection membrane; is a leading edge membrane; part of ruffle
Aspect: cellular component
Evidence codes: IBA biological aspect of ancestor; IEA electronic annotation; ISS sequence or structural similarity

Genes annotated directly (10):
- AIF1 (allograft inflammatory factor 1): colocalizes with, IBA; IEA | located in, IEA
- ARHGEF2 (Rho/Rac guanine nucleotide exchange factor 2): is active in, IBA | located in, IEA; ISS
- EGFR (epidermal growth factor receptor): is active in, IEA
- EPB41L5 (erythrocyte membrane protein band 4.1 like 5): is active in, IBA
- FGR (FGR proto-oncogene, Src family tyrosine kinase): colocalizes with, IEA
- ITGA5 (integrin subunit alpha 5): colocalizes with, IEA
- PDPN (podoplanin): located in, ISS; IEA
- PDXP (pyridoxal phosphatase): colocalizes with, IEA | located in, IEA
- PLCG1 (phospholipase C gamma 1): is active in, IBA; IEA | located in, IEA
- PLCG2 (phospholipase C gamma 2): is active in, IBA; IEA | located in, IEA

Genes annotated directly: located in, IEA (42):
- HIP1R (huntingtin interacting protein 1 related)
- ADGRE2 (adhesion G protein-coupled receptor E2)
- EPHA2 (EPH receptor A2)
- PSD4 (pleckstrin and Sec7 domain containing 4)
- CIB3 (calcium and integrin binding family member 3)
- EPS8 (EGFR pathway substrate 8, signaling adaptor)
- MTMR9 (myotubularin related protein 9)
- TESC (tescalcin)
- ITGB1 (integrin subunit beta 1)
- EPS8L1 (EPS8 signaling adaptor L1)
- C2CD5 (C2 calcium dependent domain containing 5)
- AIF1L (allograft inflammatory factor 1 like)
- WWC1 (WW and C2 domain containing 1)
- APPL2 (adaptor protein, phosphotyrosine interacting with PH domain and leucine zipper 2)
- MTSS2 (MTSS I-BAR domain containing 2)
- EPS8L2 (EPS8 signaling adaptor L2)
- MYO1C (myosin IC)
- PACSIN1 (protein kinase C and casein kinase substrate in neurons 1)
- KCNN4 (potassium calcium-activated channel subfamily N member 4)
- RASGRP2 (RAS guanyl releasing protein 2)
- ERBB2 (erb-b2 receptor tyrosine kinase 2)
- ITGAV (integrin subunit alpha V)
- THEM4 (thioesterase superfamily member 4)
- SYNJ2 (synaptojanin 2)
- SPRY2 (sprouty RTK signaling antagonist 2)
- FAM107A (family with sequence similarity 107 member A)
- CIB1 (calcium and integrin binding 1)
- PPP1R9B (protein phosphatase 1 regulatory subunit 9B)
- DIAPH1 (diaphanous related formin 1)
- DLC1 (DLC1 Rho GTPase activating protein)
- LOC484897 (adhesion G protein-coupled receptor E2-like)
- PTPRJ (protein tyrosine phosphatase receptor type J)
- SH3BGRL3 (SH3 domain binding glutamate rich protein like 3)
- PACSIN2 (protein kinase C and casein kinase substrate in neurons 2)
- APC (APC regulator of WNT signaling pathway)
- CIB2 (calcium and integrin binding family member 2)
- MACF1 (microtubule actin crosslinking factor 1)
- PIP5K1A (phosphatidylinositol-4-phosphate 5-kinase type 1 alpha)
- MYO6 (myosin VI)
- ARHGEF4 (Rho guanine nucleotide exchange factor 4)
- RPS3 (ribosomal protein S3)
- INPP5K (inositol polyphosphate-5-phosphatase K)

Genes annotated directly: is active in, IBA | located in, IEA (8):
PLEKHO1 PSD SH3YL1 JCAD EPS8L3 PSD2 PLA2G4F PSD3
